GTP binding (GO:0005525)
Caenorhabditis elegans, WormEnrichr library GO Molecular Function 2018

Set type: genes annotated to a Gene Ontology molecular function

Genes (48):
tbb-6, arc-1, tba-8, arl-6, tbb-2, mec-12, unc-108, tbb-1, rab-6.2, Y71H2AM.12, tba-9, arf-1, arl-1, goa-1, drp-1, tba-1, rac-2, miro-1, ced-10, arl-5, chw-1, Y61A9LA.10, tba-4, cdc-42, tba-6,
ben-1, tbb-4, tba-2, crp-1, tba-7, let-60, mig-2, Y19D2B.1, gpa-16, rho-1, unc-132, rab-11.1, Y52B11A.4, cat-4, arf-5, tba-5, tag-151, mec-7, nst-1, arf-6, tbg-1, pak-1, warf-1
